Organism: Caenorhabditis elegans
Source: Alliance of Genome Resources disease annotations
Evidence codes: IEA electronic annotation

Associated genes (2):
- tra-1 (Sex-determining transformer protein 1): implicated via orthology, IEA based on GLI3 (Hsa), Gli3 (Mmu)
- ztf-14 (C2H2-type domain-containing protein): implicated via orthology, IEA based on GLI3 (Hsa)

Disease: Greig cephalopolysyndactyly syndrome
An acrocephalosyndactylia that has material basis in mutation in the GLI3 gene which results in abnormal development located in limb, located in head, located in face.
Identifier: DOID:14761
Synonyms: cephalopolysyndactyly syndrome; GCPS; Greig cephalopolysyndactyly (GCPS) syndrome; Greig syndrome; polysyndactyly with peculiar skull shape; polysyndactyly with peculiars skull shape
Parent terms: is a autosomal dominant disease; is a acrocephalosyndactylia; is a syndrome
